Relations of Homo sapiens ATP8B1 in MSigDB transcription factor motif sets, through Pathway Commons

ATP8B1 has its expression controlled by ALX1; PAX4; POU2F1; TRAF4.